Gene list: fluticasone
Species: Homo sapiens
Database: Harmonizome dataset CTD Gene-Chemical Interactions
Link: http://ctdbase.org/detail.go?type=chem&acc=C065382
Set type: chemical
Association: gene-chemical associations by manual literature curation
Measurement: association by literature curation

Genes (29):
SLC22A3 CSF2 PRKCA NR1I2 CASP8 CCL2 PPARG IL1B CYP3A5 CCL11 NR3C1 CYP3A4 CXCL8 IL5 ABCB1 GGT5 TNF SELE H4C16 VCAM1 CCL5 CASP3 ICAM1 NFKBIA PLA2G4A
BGLAP RELA ANXA1 EPX
